# CAMTA1-AS1

Organism: Homo sapiens
Source: Enrichr library lncHUB lncRNA Co-Expression
Set type: genes whose expression correlates most with the named gene across public RNA-seq samples
Resource: https://amp.pharm.mssm.edu/lnchub/

Genes (100):
ADAMTS5, ADGRD1, ASB17, ASMT, ATP5MGL, BACC1, BBS9, BFSP2, BLK, BMX, BORCS6, BORCS8-MEF2B, CCDC54, CCM2, CCM2L, CD22, CD248, CD27, CD72, CD79A, CD83, CFD, CORO1B, CXCR5, DCN,
DNLZ, DTNBP1, DTX1, EBI3, EMC9, FAM170B, FCRL3, FDX1, FOLR2, GPR18, GRAP, HCST, HLA-DOB, HLA-DRB1, HMCES, HMGN1, HTR3C, HTR3E, HTRA3, ICAM3, IL21R, IL4, IL40, IRAG2, KLHDC8B,
LAT2, LIMD2, LINC02218, LIPI, LSM8, LTA, MAMSTR, MDP1, MEF2B, MOB4, MRPL52, NR5A1, NSMF, NUDT1, NUDT18, NUGGC, OR4D5, OR8D4, OVOL3, POU2AF2, PSG9, PSMA8, PTPRCAP, PTTG2, RAB4B,
RASA4B, RFTN1, RGS13, RGS21, RPL36AL, S1PR2, SCARB1, SCIMP, SERPINA9, SH2B2, SH2D6, SHISAL2A, SIGLEC11, SMYD3, SPATC1, SPMIP7, STAG3, TIPE2, TLR9, TMED8, TNFRSF4, TZMP1, VPREB3, YBEY, ZNF581
